Organism: Gallus gallus
Source: Gene Ontology annotations
Aspect: biological process
Evidence codes: IBA biological aspect of ancestor; IEA electronic annotation; ISS sequence or structural similarity

Genes annotated directly (6):
- BST1 (bone marrow stromal cell antigen 1): involved in, IEA
- RGN (regucalcin): involved in, IBA; ISS
- SELENOK (selenoprotein K): involved in, IBA; IEA
- TMBIM4 (transmembrane BAX inhibitor motif containing protein 4): involved in, IEA
- CMKLR1 (chemerin chemokine-like receptor 1): involved in, IBA; IEA
- RGNL (regucalcin like): involved in, IBA

Further genes annotated to more specific terms (29):
ITPR1, SLC24A4, MYOZ1, PTPRC, LMCD1, TREM2, P2RX4, ATP2B4, NMUR1, RAMP3, EFHB, GRM5, RCAN1, IGF1, APP, PTBP1, CHERP, CHP1, PDGFRB, HTT, MYOZ2, EDN2, CIB1, HOMER2, C10orf71,
LRRK2, FHL2, NEUROD2, CALCR

GO term: regulation of calcium-mediated signaling
Any process that modulates the frequency, rate or extent of calcium-mediated signaling, the process in which a cell uses calcium ions to convert an extracellular signal into a response.
Identifier: GO:0050848
Synonyms: regulation of calcium-mediated signalling
Parent terms: is a regulation of intracellular signal transduction
Regulates: regulates calcium-mediated signaling
Child terms with annotated genes: negative regulation of calcium-mediated signaling (9); positive regulation of calcium-mediated signaling (18); regulation of calcineurin-mediated signaling (14); regulation of CAMKK-AMPK signaling cascade (2)
